microRNA set: UCUUGCU
Species: Mus musculus
Database: miEAA, miRBase Seed family mature

microRNAs (1):
mmu-miR-6400
